Phenotype: ceratobranchial cartilage
Organism: Danio rerio
Source: ZFIN single-gene phenotypes, by affected structure or process
Aspect: zebrafish anatomy
Pharyngeal arch cartilage that forms the largest skeletal element of the ventral branchial arches.
Identifier: ZFA:0001516
Synonyms: ceratobranchial cartilages
Parent terms: is a pharyngeal arch cartilage; part of pharyngeal arch 3-7 skeleton
Child terms with annotated genes: ceratobranchial 2 cartilage (15); ceratobranchial 3 cartilage (16); ceratobranchial 4 cartilage (18); ceratobranchial 1 cartilage (14); ceratobranchial 5 cartilage (14)

Genes whose perturbation gives this phenotype (153):
- acsl4b: (absent) y1Tg + MO1-acsl4b ZDB-PUB-180929-4; (absent) ba2Tg + MO1-acsl4b ZDB-PUB-180929-4
- acvr2ba: (decreased size) WT + MO1-acvr2ba ZDB-PUB-050701-3
- acvrl1: (orientation ceratobranchial cartilage) acvrl1<y6/y6> ZDB-PUB-080512-6
- ahctf1: (hypotrophic) ahctf1<ti262c/ti262c>; s854Tg ZDB-PUB-090406-2
- aldh1l1: (absent) WT + MO2-aldh1l1 ZDB-PUB-140513-121
- alx1: (absent) WT + MO1-alx1 ZDB-PUB-121019-16
- atp2b1a: (ossification absent) zf131Tg + MO2-atp2b1a ZDB-PUB-130207-7; (ossification disrupted) zf131Tg + MO2-atp2b1a ZDB-PUB-130207-7
- barx1: (aplastic) EKW + MO1-barx1 ZDB-PUB-080707-2; (malformed) barx1<fh330/fh330> ZDB-PUB-130703-13; (malformed) barx1<fh331/fh331> ZDB-PUB-130703-13
- bmp2b: (absent) WT + MO2-bmp2b ZDB-PUB-160501-3
- c1ql4l: (aplastic) WT + MO1-c1ql4l ZDB-PUB-080610-2
- cad: (absent) cad<sl23/sl23>; sl1Tg ZDB-PUB-140113-22
- camk1da: (hypoplastic) WT + MO1-camk1da ZDB-PUB-131112-5
- ccn2a: (bent) WT + CRISPR10-ccn2a + CRISPR11-ccn2a ZDB-PUB-241107-10; (absent) WT + CRISPR10-ccn2a + CRISPR11-ccn2a ZDB-PUB-241107-10
- cfdp1: (disorganized) AB + MO1-cfdp1 ZDB-PUB-171107-6
- chd7: (absent) ba2Tg + MO8-chd7 ZDB-PUB-160716-5; (absent) TU + MO3-chd7 ZDB-PUB-130830-6; (increased distribution) chd7<iaf17/iaf17> ZDB-PUB-240314-5; 4 more
- chn: (absent) chn<b146> (AB) ZDB-PUB-961014-987
- chst6: (increased distance ceratobranchial cartilage) chst6<ibg3/ibg3> (AB) ZDB-PUB-241207-2
- cnbpa: (decreased amount) WT + MO2-cnbpa ZDB-PUB-140826-5
- col11a2 (collagen, type XI, alpha 2): (decreased size) WT + MO1-col11a2 ZDB-PUB-090731-13
- cpsf1: (malformed) cpsf1<zdfI8a12/zdfI8a12> (AB) ZDB-PUB-110221-22
- crispld2: (increased width) WT + MO2-crispld2 ZDB-PUB-120815-13; (increased width) WT + MO1-crispld2 ZDB-PUB-120815-13
- cygb1 (cytoglobin 1): (decreased size) cygb1<sud20/sud20> (RW) ZDB-PUB-201229-21; (decreased size) RW + MO1-cygb1 ZDB-PUB-201229-21
- dcn (decorin): (decreased amount) WT + MO2-dcn ZDB-PUB-090217-33
- ddrgk1: (absent) WT + MO1-ddrgk1 ZDB-PUB-170307-5
- disc1: (aplastic) WT + MO1-disc1 ZDB-PUB-081114-9; (absent) WT + MO3-disc1 ZDB-PUB-110921-39
- dlx1a: (chondrocyte decreased amount) WT + MO1-dlx1a ZDB-PUB-071227-20
- dlx2a: (chondrocyte decreased amount) WT + MO2-dlx2a ZDB-PUB-071227-20
- ece1: (decreased amount) WT + MO1-ece1 + MO4-tp53 ZDB-PUB-170122-1
- egf: (hypoplastic) WT + MO1-egf ZDB-PUB-140102-11; (aplastic) WT + MO1-egf ZDB-PUB-140102-11
- egr1: (hypoplastic) WT + MO3-egr1 ZDB-PUB-121206-47; (hypoplastic) WT + MO4-egr1 ZDB-PUB-121206-47
- eif3ea: (aplastic) WT + MO1-eif3ea ZDB-PUB-071001-14
- elf3: (morphology) AB + MO2-elf3 ZDB-PUB-221118-3; (morphology) AB + MO1-elf3 ZDB-PUB-221118-3
- esco2: (decreased length) WT + MO1-esco2 ZDB-PUB-110609-59; (decreased size) WT + MO1-esco2 ZDB-PUB-110609-59
- esr1: (absence of anatomical entity) esr1<ulg078/ulg078> (AB) ZDB-PUB-240820-6
- esr2a: (decreased length) WT + MO2-esr2a ZDB-PUB-110110-11
- esrra: (malformed) y1Tg + MO3-esrra + MO4-esrra ZDB-PUB-151216-21; (malformed) WT + MO3-esrra + MO4-esrra ZDB-PUB-151216-21; (malformed) ba2Tg + MO3-esrra + MO4-esrra ZDB-PUB-151216-21
- faf1: (decreased amount) WT + MO2-faf1 ZDB-PUB-110214-3; (decreased amount) WT + MO1-faf1 ZDB-PUB-110214-3
- fam50a: (deformed) WT + MO1-fam50a ZDB-PUB-200728-5
- fgf3: (absent) AB + MO1-fgf3 ZDB-PUB-130905-15
- fgf8a: (decreased amount) fgf8a<ti282a/ti282a> ZDB-PUB-140822-6
- fgfr3: (endochondral ossification delayed) fgfr3<zf3388/zf3388> (AB) ZDB-PUB-200710-20; (endochondral ossification delayed) fgfr3<zf3389/zf3389> (AB) ZDB-PUB-200710-20
- fgfrl1a (fibroblast growth factor receptor like 1a): (aplastic) WT + MO1-fgfrl1a ZDB-PUB-061020-7; (decreased size) WT + MO2-fgfrl1a ZDB-PUB-061020-7; (decreased amount) WT + MO2-fgfrl1a ZDB-PUB-061020-7
- fgfrl1b: (decreased amount) WT + MO1-fgfrl1b ZDB-PUB-061020-7; (decreased size) WT + MO1-fgfrl1b ZDB-PUB-061020-7; (aplastic) WT + MO2-fgfrl1b ZDB-PUB-061020-7
- foxd3: (decreased amount) foxd3<zdf10/zdf10> ZDB-PUB-090518-13; (absent) foxd3<zdf10/zdf10> ZDB-PUB-110921-39; (malformed) foxd3<zdf10/zdf10> ZDB-PUB-110921-39
- foxe1 (forkhead box E1): (deformed) WT + MO1-foxe1 ZDB-PUB-090616-16
- foxi1: (bent) foxi1<m271/m271> (AB) ZDB-PUB-970210-31; (decreased amount) foxi1<em1/em1> ZDB-PUB-131121-26
- foxl1: (decreased size) foxl1<nfl1/nfl1> (AB) ZDB-PUB-220728-10
- frk: (disorganized) WT + MO1-frk + MO2-frk ZDB-PUB-220908-8; (hypoplastic) WT + MO1-frk + MO2-frk ZDB-PUB-220908-8
- frzb: (absent) WT + MO3-frzb ZDB-PUB-130710-93
- fsta (follistatin a): (hyperplastic) WT + MO1-fsta ZDB-PUB-121206-47
- fxn: (absence of anatomical entity) WT + MO1-fxn ZDB-PUB-250109-59
- fzd7a: (absent) WT + MO2-fzd7a ZDB-PUB-130710-93
- fzd8a (frizzled class receptor 8a): (malformed) WT + MO2-fzd8a ZDB-PUB-130213-8
- gcm2: (decreased size) WT + MO5-gcm2 ZDB-PUB-040826-7
- gpatch3: (absent) TU + MO1-gpatch3 ZDB-PUB-170412-5
- grhl3: (aplastic) WT + MO2-grhl3 ZDB-PUB-140611-1
- h3-3a: (absent) h3f3a<db1092/db1092> ZDB-PUB-121012-9
- hcfc1b: (absent) WT + MO1-hcfc1b + MO4-tp53 ZDB-PUB-141005-7; (absent) vu234Tg + MO1-hcfc1b + MO4-tp53 ZDB-PUB-141005-7
- hdac1: (absent) hdac1<hi1618Tg/hi1618Tg> ZDB-PUB-040920-6
- hinfp: (aplastic/hypoplastic) hinfp<hi286Tg/hi286Tg> ZDB-PUB-131121-26
- hmgcs1: (decreased amount) hmgcs1<vu57/vu57>; vu234Tg ZDB-PUB-170708-5; (absent) hmgcs1<vu57/vu57> ZDB-PUB-201120-145; (malformed) hmgcs1<vu57/vu57> ZDB-PUB-170708-5
- htt: (aplastic) WT + MO1-htt ZDB-PUB-091005-11; (morphology) WT + MO1-htt ZDB-PUB-091005-11
- ids: (decreased size) AB + MO1-ids ZDB-PUB-201025-1
- irx7: (absent) irx7<el540/el540> ZDB-PUB-210803-8
- kat2a: (decreased size) kat2a<co1007/co1007> (AB) ZDB-PUB-181115-3; (decreased amount) kat2a<co1007/co1007> (AB) ZDB-PUB-181115-3
- kat2b: (decreased amount) kat2b<co1008/co1008> (AB) ZDB-PUB-181115-3; (decreased size) kat2b<co1008/co1008> (AB) ZDB-PUB-181115-3
- kdm6a: (decreased size) WT + MO1-kdm6a ZDB-PUB-130207-17
- lbh: (malformed) WT + MO2-lbh ZDB-PUB-140923-26; (malformed) WT + MO1-lbh ZDB-PUB-140923-26
- lix1l: (absent) WT + MO1-lix1l ZDB-PUB-130416-20
- loxl3b: (absent) WT + MO1-loxl3b ZDB-PUB-110124-1; (malformed) WT + MO1-loxl3b ZDB-PUB-110124-1; (supramolecular fiber increased amount) WT + MO1-loxl3b ZDB-PUB-110124-1; 3 more
- lrp13b: (decreased amount) lrp13b<au113/au113> ZDB-PUB-191120-10; (decreased amount) lrp13b<au29/au29> (AB) ZDB-PUB-191120-10
- lrp5: (increased angle to ceratobranchial cartilage) AB + CRISPR3-lrp5 ZDB-PUB-210507-19; (decreased length) AB + CRISPR3-lrp5 ZDB-PUB-210507-19; (increased angle to ceratobranchial cartilage) lrp5<sa11097/sa11097> (AB) ZDB-PUB-210507-19; 1 more
- ltbp1: (absent) TU + MO1-ltbp1 ZDB-PUB-220324-9
- ltv1: (absence of anatomical entity) ltv1<swu54/swu54> (TU) ZDB-PUB-211026-10
- macc1: (absent) WT + MO1-macc1 ZDB-PUB-130416-20; (absent) WT + MO2-macc1 ZDB-PUB-130416-20
- mapre2: (immature) zf195Tg + MO2-mapre2 ZDB-PUB-151208-8; (immature) zf195Tg + MO1-mapre2 ZDB-PUB-151208-8
- marcksa (myristoylated alanine-rich protein kinase C substrate a): (decreased size) WT + MO3-marcksa ZDB-PUB-160825-7
- marcksb: (decreased size) WT + MO3-marcksb ZDB-PUB-160825-7
- marcksl1b: (decreased size) WT + MO2-marcksl1b ZDB-PUB-160825-7
- mecom: (hypoplastic) mecom<co1005/co1005> ZDB-PUB-200212-13
- meis1b: (fused with ceratobranchial cartilage) WT + MO2-meis1b ZDB-PUB-130416-20
- mir27a: (absent) AB + MO2-mir27a ZDB-PUB-170621-12
- mkxa: (decreased amount) WT + MO1-mkxa + MO4-tp53 ZDB-PUB-091221-25; (malformed) WT + MO2-mkxa ZDB-PUB-091221-25; (decreased amount) WT + MO2-mkxa ZDB-PUB-091221-25; 1 more
- mmachc (metabolism of cobalamin associated C): (absent) WT + MO1-mmachc + MO4-tp53 ZDB-PUB-141005-7
- msx1a: (shortened) WT + MO2-msx1a ZDB-PUB-120514-16; (curved) WT + MO2-msx1a ZDB-PUB-120514-16
- myf5: (absent) twu3Tg + MO1-myf5 ZDB-PUB-130905-15; (absent) AB + MO1-myf5 ZDB-PUB-130905-15; (absent) AB + MO3-myf5 + MO4-tp53 ZDB-PUB-130905-15
- mynn: (absence of anatomical entity) mynn<ioz054Gt/ioz054Gt> ZDB-PUB-220622-19
- nansa: (absent) WT + MO1-nansa ZDB-PUB-160524-3
- nfybb: (aplastic) WT + MO1-nfybb ZDB-PUB-090518-22
- nkx2-3: (absence of anatomical entity) TU + MO2-nkx2.3 ZDB-PUB-231201-6; (absence of anatomical entity) nkx2.3<bj2/bj2> (TU) ZDB-PUB-231201-6; (absence of anatomical entity) y1Tg + MO2-nkx2.3 (TU) ZDB-PUB-231201-6
- nkx2-5: (hypoplastic) WT + MO2-nkx2.5 ZDB-PUB-170122-1; (hypoplastic) WT + MO2-nkx2.5 + MO4-tp53 ZDB-PUB-170122-1
- nolc1: (malformed) WT + MO1-nolc1 + MO2-nolc1 ZDB-PUB-120202-16
- nomo: (decreased size) nomo<zf3106/zf3106> ZDB-PUB-181213-5; (aplastic/hypoplastic) nomo<zf3106/zf3106> ZDB-PUB-181213-5; (absent) nomo<zf3106/zf3106> ZDB-PUB-181213-5; 1 more
- nr2f5: (absent) nr2f5<ci3000/ci3000> ZDB-PUB-221115-47
- nr3c1 (nuclear receptor subfamily 3, group C, member 1 (glucocorticoid receptor)): (morphology) nr3c1<zf3372/zf3372> (AB) ZDB-PUB-200212-17
- nsd2 (nuclear receptor binding SET domain protein 2): (deformed) WT + MO1-nsd2 ZDB-PUB-101018-30
- nucleolin (nucleolin multifunctional protein): (hypoplastic) ncl<hi2078Tg/hi2078Tg> (AB/TU) ZDB-PUB-220629-7
- nup62l: (absent) nup62l<zf3224/zf3224> (AB) ZDB-PUB-190908-1
- otx2b: (shortened) WT + MO3-otx2b ZDB-PUB-120514-16; (curved) WT + MO3-otx2b ZDB-PUB-120514-16
- p2rx3a: (hypotrophic) WT + MO1-p2rx3a ZDB-PUB-090622-4
- pbx4: (absent) pbx4<b557/b557> ZDB-PUB-011109-11
- pgap1: (shortened) WT + MO1-pgap1 ZDB-PUB-120514-16; (curved) WT + MO1-pgap1 ZDB-PUB-120514-16
- pitx2: (hypoplastic) WT + MO4-pitx2 ZDB-PUB-120207-8
- pkdccb: (absent) WT + MO1-pkdccb ZDB-PUB-130416-20; (absent) WT + MO2-pkdccb ZDB-PUB-130416-20
- pls3: (spatial pattern) zf195Tg + MO2-pls3 ZDB-PUB-240915-13; (absent) zf195Tg + MO2-pls3 ZDB-PUB-131107-1; (absence of anatomical entity) zf195Tg + MO2-pls3 ZDB-PUB-240915-13
- polr1a: (absent) polr1a<hi3639Tg/hi3639Tg> ZDB-PUB-150429-13
- polr1c: (decreased size) polr1c<hi1124Tg/hi1124Tg> ZDB-PUB-160725-1; (malformed) polr1c<hi1124Tg/hi1124Tg> ZDB-PUB-180523-8
- polr1d: (malformed) polr1d<hi2393Tg/hi2393Tg> ZDB-PUB-180523-8; (decreased size) polr1d<hi2393Tg/hi2393Tg> ZDB-PUB-160725-1
- prdm16: (hypoplastic) prdm16<co1006/co1006> ZDB-PUB-200212-13
- prdm1a: (decreased amount) prdm1a<m805/m805> ZDB-PUB-240309-3; (malformed) prdm1a<nl3/nl3> ZDB-PUB-110921-39; (absent) prdm1a<nl3/nl3> ZDB-PUB-110921-39; 1 more
- psmd12: (increased angle to whole organism anterior-posterior axis) zf195Tg + CRISPR1-psmd12 ZDB-PUB-170131-7; (decreased amount) zf195Tg + CRISPR1-psmd12 ZDB-PUB-170131-7
- rbbp4: (malformed) rbbp4<is60/is60> ZDB-PUB-220311-14
- rfc2: (morphology) rfc2<ck179a/ck179a> ZDB-PUB-241008-4
- rfc5: (morphology) rfc5<ck171a/ck171a> ZDB-PUB-241008-4
- rptor: (decreased amount) rptor<au93/au93> (AB) ZDB-PUB-240322-2
- runx3: (aplastic) WT + MO1-runx3 ZDB-PUB-121206-47
- sbds: (morphology) WT + MO4-sbds ZDB-PUB-120809-10
- sec24d: (decreased size) sec24d<m494/m494> (AB) ZDB-PUB-970210-31
- sema3e: (absent) WT + MO3-sema3e ZDB-PUB-190830-17
- sh3pxd2aa (SH3 and PX domains 2Aa): (absent) WT + MO1-sh3pxd2aa + MO2-sh3pxd2aa ZDB-PUB-110803-32
- smoc2: (decreased amount) WT + MO4-smoc2 ZDB-PUB-130416-20; (decreased size) WT + MO4-smoc2 ZDB-PUB-130416-20; (decreased amount) WT + MO3-smoc2 ZDB-PUB-130416-20; 1 more
- sox10: (absent) ba2Tg + MO1-sox10 ZDB-PUB-160716-5
- sox9a: (aplastic) sox9a<hi1134Tg> ZDB-PUB-050209-1
- sox9b: (decreased size) WT + MO2-sox9b + MO3-sox9b ZDB-PUB-050209-1
- sparc: (aplastic) AB + MO2-sparc ZDB-PUB-080429-7; (aplastic) AB + MO3-sparc ZDB-PUB-080429-7
- src: (morphology) la2Tg + MO3-src ZDB-PUB-160305-14
- stra6: (decreased size) AB/TL + MO2-stra6 ZDB-PUB-080309-28
- tapt1b: (chondrocyte absent) y1Tg + MO1-tapt1b ZDB-PUB-150916-17; (chondrocyte absent) hu5910Tg + CRISPR1-tapt1b ZDB-PUB-150916-17; (disorganized) AB + CRISPR1-tapt1b ZDB-PUB-150916-17
- tasp1: (decreased length) tasp1<s4006/s4006> (EKW) ZDB-PUB-220506-23
- tbx1: (aplastic) AB + MO2-tbx1 ZDB-PUB-100614-24; (decreased size) tbx1<tu285/tu285> ZDB-PUB-970210-30; (absent) tbx1<tu285/tu285> ZDB-PUB-140822-6; 1 more
- tfap2a: (decreased amount) tfap2a<ts213/ts213> ZDB-PUB-090518-13; (decreased size) tfap2a<ts213/ts213> ZDB-PUB-070210-44; (decreased size) tfap2a<ts213/ts213> ZDB-PUB-970210-29
- thap11: (immature) WT + MO1-thap11 ZDB-PUB-170428-1
- tinagl1: (decreased amount) TU + MO3-tinagl1 ZDB-PUB-160601-3; (decreased size) TU + MO3-tinagl1 ZDB-PUB-160601-3; (disorganized) TU + MO2-tinagl1 ZDB-PUB-160601-3
- tnnt2a: (orientation ceratobranchial cartilage) WT + MO1-tnnt2a ZDB-PUB-080512-6
- tp73: (decreased size) WT + MO1-tp73 ZDB-PUB-050105-1
- tshz2: (absent) WT + MO2-tshz2 ZDB-PUB-130416-20; (absent) WT + MO1-tshz2 ZDB-PUB-130416-20
- uba2: (morphology) uba2<nni101/nni101> (AB/TL) ZDB-PUB-210528-4
- unc45a: (orientation ceratobranchial cartilage) unc45a<tr12/tr12>; la116Tg; sd2Tg ZDB-PUB-080512-6; (dislocated ceratobranchial cartilage) unc45a<tr12/tr12> ZDB-PUB-080512-6; (decreased distance ceratobranchial cartilage) unc45a<tr12/tr12> ZDB-PUB-080512-6; 3 more
- unm_tx224: (decreased length) unm_tx224<tx224/tx224> ZDB-PUB-970210-30
- uxs1: (aplastic) uxs1<w60/w60> ZDB-PUB-100317-28
- vdrb: (decreased size) AB + MO2-vdrb + MO4-tp53 ZDB-PUB-190627-2
- vgll4l: (absent) WT + MO2-vgll4l ZDB-PUB-130416-20; (absent) WT + MO1-vgll4l ZDB-PUB-130416-20
- vwa1 (von Willebrand factor A domain containing 1): (hypoplastic) vwa1<pkm101/pkm101> (TU) ZDB-PUB-230429-51; (decreased amount) vwa1<pkm101/pkm101> (TU) ZDB-PUB-230429-51; (hypoplastic) TU + CRISPR4-vwa1 ZDB-PUB-230429-51; 1 more
- wdr11: (mislocalised) AB/TL + MO2-wdr11 ZDB-PUB-171222-2; (mislocalised) AB/TL + MO1-wdr11 ZDB-PUB-171222-2
- wib: (morphology) wib<m384/m384> (AB) ZDB-PUB-970210-31
- wls: (malformed) AB + MO1-wls ZDB-PUB-150503-1
- wnt11: (malformed) wnt11<fh224/fh224> ZDB-PUB-130213-8; (decreased amount) wnt11<fh224/fh224> ZDB-PUB-140822-6
- wnt3a: (agenesis) TU + MO1-wnt3a ZDB-PUB-160601-3
- wnt4: (malformed) wnt4<fh295/fh295> ZDB-PUB-130213-8
- wnt5b: (malformed) wnt5b<ti265/ti265> ZDB-PUB-150503-1
- wnt9b: (decreased size) AB + MO2-wnt9b ZDB-PUB-151112-9
- yap1 (Yes1 associated transcriptional regulator): (morphology) AB + MO2-yap1 ZDB-PUB-090429-7
- znf143b: (decreased amount) AB/TL + MO3-znf143b ZDB-PUB-240415-8

Further genes annotated to more specific terms (16):
- acvr2aa (activin A receptor type 2Aa)
- cdc16 (cell division cycle 16 homolog (S. cerevisiae))
- dmrt2b (doublesex and mab-3 related transcription factor 2b)
- edn1 (endothelin 1)
- ext2 (exostosin glycosyltransferase 2)
- gdf6a (growth differentiation factor 6a)
- hdac4 (histone deacetylase 4)
- itga5 (integrin subunit alpha 5)
- kat6a (lysine acetyltransferase 6A)
- mars1 (methionyl-tRNA synthetase 1)
- med14 (mediator complex subunit 14)
- pax1a (paired box 1a)
- pax1b (paired box 1b)
- ser
- slc10a7 (solute carrier family 10 member 7)
- smarcal1 (SWI/SNF related, matrix associated, actin dependent regulator of chromatin, subfamily a-like 1)
